Organism: Mus musculus
Source: MSigDB 2026.2.Mm, Reactome pathways

Members (11):
Cyp2a12, Cyp2a22, Cyp2a4, Cyp2a5, Cyp2b10, Cyp2c65, Cyp2c66, Cyp2d22, Cyp2e1, Cyp2f2, Cyp2s1

Gene list: REACTOME_CYP2E1_REACTIONS
CYP2E1 reactions
Exact source: R-MMU-211999
